Organism: Caenorhabditis elegans
Source: Gene Ontology annotations
Aspect: biological process
Evidence codes: IBA biological aspect of ancestor

Genes annotated directly (1):
- ath-1 (palmitoyl-protein hydrolase): involved in, IBA

GO term: negative regulation of Golgi to plasma membrane protein transport
Any process that stops, prevents, or reduces the frequency, rate or extent of the transport of proteins from the Golgi to the plasma membrane.
Identifier: GO:0042997
Synonyms: down regulation of Golgi to plasma membrane protein transport; down-regulation of Golgi to plasma membrane protein transport; downregulation of Golgi to plasma membrane protein transport
Parent terms: is a regulation of Golgi to plasma membrane protein transport; is a negative regulation of protein transport; is a negative regulation of protein localization to plasma membrane
Regulates: negatively regulates Golgi to plasma membrane protein transport
